# elite

Organism: Homo sapiens
Source: Harmonizome dataset GeneRIF Biological Term Annotations
Set type: biological term
Association: gene-biological term associations from literature-supported statements describing functions of genes
Measurement: association by literature curation

Genes (34):
ACE, ACSL1, ACTN3, ADIPOQ, ADRB3, AGTR1, AMPD1, APOBEC3G, CKM, CTF1, EPAS1, FOXP3, FTO, GABPA, GHRL, GNB3, HIF1A, HLA-B, IFNA1, IFNG, IL2, IL6, KDR, LEP, MICA,
MTERF1, NDUFV2, NFE2L2, NOS3, PPARA, PPARD, PPARGC1A, RETN, TNF
